Organism: Homo sapiens
Source: DISEASES (Jensen lab), knowledge channel; confidence from 1 to 5

Genes annotated directly (1):
- SLC26A4 (solute carrier family 26 member 4): confidence 5, MedlinePlus

Genes annotated directly: confidence 5, MedlinePlus | confidence 4, UniProtKB-KW (12):
- DUOX2 (dual oxidase 2)
- DUOXA2 (dual oxidase maturation factor 2)
- IYD (iodotyrosine deiodinase)
- NKX2-5 (NK2 homeobox 5)
- PAX8 (paired box 8)
- SLC5A5 (solute carrier family 5 member 5)
- TG (thyroglobulin)
- THRA (thyroid hormone receptor alpha)
- TPO (thyroid peroxidase)
- TRHR (thyrotropin releasing hormone receptor)
- TSHB (thyroid stimulating hormone subunit beta)
- TSHR (thyroid stimulating hormone receptor)

Genes annotated directly: confidence 4, AmyCo (6):
CALCB, CALCA, APOA4, APCS, APOE, CHGB

Genes annotated directly: confidence 4, UniProtKB-KW (7):
NKX2-1, IGSF1, GLIS3, FOXE1, TBL1X, KMT2D, IRS4

Further genes annotated to more specific terms (9):
SCGB3A2, HLA-DRB1, CTLA4, PTPN22, FOXP3, KAT6B, IL2RA, EZH2, CD40

Term: thyroid gland disease
An endocrine system disease that is located in the thyroid.
Identifier: DOID:50
Synonyms: Thyroid Disease; Thyroid Diseases
Parent terms: is a endocrine system disease
Child terms with annotated genes: goiter (9); hypothyroidism (22); thyroiditis (6); hyperthyroidism (8); Thyroid Neoplasms (6)
